Organism: Mus musculus
Source: miEAA, GO Annotations mature

microRNAs (1):
mmu-miR-181c-5p

microRNA set: negative regulation of astrocyte activation (GO:0061889)
